EMC complex
Aspergillus nidulans FGSC A4, Gene Ontology annotations

A transmembrane protein complex located in the endoplasmic reticulum (ER) involved in the insertion of newly synthesized proteins in the membrane of the ER. In S. cerevisiae, it has six members: EMC1, EMC2, AIM27, EMC4, KRE27, and EMC6.

Identifier: GO:0072546
Parent terms: is a membrane protein complex; is a endoplasmic reticulum protein-containing complex; part of endoplasmic reticulum membrane
Aspect: cellular component
Evidence codes: IBA biological aspect of ancestor; IEA electronic annotation

Genes annotated directly (5):
- ANIA_05951 (chaperone EMC4): part of, IBA
- ANIA_04728 (uncharacterized protein): part of, IBA; IEA
- ANIA_00405 (EMC6 family protein): part of, IBA; IEA
- ANIA_01526 (ER membrane complex subunit EMC3): part of, IBA; IEA
- ANIA_01161 (membrane magnesium transporter family protein): part of, IBA
